# duplicated

Organism: Homo sapiens
Source: Harmonizome dataset GeneRIF Biological Term Annotations
Set type: biological term
Association: gene-biological term associations from literature-supported statements describing functions of genes
Measurement: association by literature curation

Genes (39):
APBA2, APP, BRCA1, CFTR, CHRFAM7A, CHRNA7, CYP21A2, CYP2A6, CYP2D6, DEFB4A, DHRS2, DHRS4, DHRS4L2, DLX5, DLX6, FLT3, HBB, HSF1, HSPA4, HYDIN, IGHMBP2, LMNB1, MT-CO1, NAPSA, NAPSB,
NIPBL, PKD1, PRSS3P2, RCAN1, RHCE, RHD, SMC1A, SMN1, STAG2, TBXT, TEX19, TFAP2B, TLR2, XIAP
